Organism: Xenopus laevis
Source: Alliance of Genome Resources disease annotations
Evidence codes: IEA electronic annotation

Associated genes (2):
- aco2.L (aconitase 2 L homeolog): implicated via orthology, IEA based on ACO2 (Hsa)
- aco2.S (aconitase 2 S homeolog): implicated via orthology, IEA based on ACO2 (Hsa)

Disease: optic atrophy 9
An optic atrophy characterized by early childhood onset of decreased visual acuity and pallor of the optic discs, severely reduced visual acuity, paracentral scotoma, red-green dyschromatopsia, and temporal optic atrophy at the fundus that has material basis in homozygous or compound heterozygous mutation in the ACO2 gene on chromosome 22q13.2.
Identifier: DOID:0111442
Synonyms: OPA9
Parent terms: is a autosomal recessive disease; is a Hereditary Optic Atrophies
